microRNA set: GO0009972 cytidine deamination
Species: Mus musculus
Database: miEAA, miRWalk GO mature

microRNAs (5):
- mmu-miR-155-5p
- mmu-miR-30b-5p
- mmu-miR-19b-3p
- mmu-miR-181b-5p
- mmu-miR-149-5p
